NPAS3 (neuronal PAS domain protein 3)
Homo sapiens, TFLink, small-scale evidence

Targets (1):
- VGF (VGF nerve growth factor inducible): inferred by curator [TRRUST]; PMID 21709683, 29087512
